# lactose binding

Organism: Mus musculus
Source: Gene Ontology annotations
Aspect: molecular function
Evidence codes: IBA biological aspect of ancestor; IEA electronic annotation; ISO sequence orthology

Binding to lactose, a disaccharide of glucose and galactose, the carbohydrate of milk.

Genes annotated directly (2):
- Lgals1 (lectin, galactose binding, soluble 1): enables, IBA; ISO
- Lgals12 (lectin, galactose binding, soluble 12): enables, IBA; IEA; ISO PMID:11435439

Identifier: GO:0030395
Parent terms: is a disaccharide binding
